GO term: Atg12 transferase activity
Species: Saccharomyces cerevisiae S288C
Database: Gene Ontology annotations
Description: Catalysis of the transfer of ATG12 from one protein to another via the reaction X-ATG12 + Y = Y-ATG12 + X, where both X-ATG12 and Y-ATG12 are covalent linkages.
Identifier: GO:0019777
Parent terms: is a ubiquitin-like protein transferase activity
Aspect: molecular function
Evidence codes: IEA electronic annotation; IMP mutant phenotype

Genes annotated directly (1):
- ATG10 (E2-like conjugating enzyme): enables, IMP PMID:10508157; IEA
